# ETV5 (ETS variant transcription factor 5)

Organism: Homo sapiens
Source: TransmiR v3, literature

Regulated microRNAs, direction not stated (1):
- hsa-mir-21: PMID 21768389
